# Alacrima

Organism: Homo sapiens
Source: DisGeNET, all sources
Class: Disease or Syndrome

Score 0.1 to 0.3 (12):
AAAS DST FGF10 FGFR3 FGFR2 PAX1 SOX10 ELP1 CLDN10 SETBP1 GMPPA NGLY1

Score below 0.1, mostly text-mined (4):
- POMC (proopiomelanocortin)
- SERPINE1 (serpin family E member 1)
- SERPINB2 (serpin family B member 2)
- THAS (thoracoabdominal syndrome)

UMLS: C0344505
